microRNA set: UAGAGGA
Species: Gallus gallus
Database: miEAA, miRBase Seed family mature

microRNAs (1):
- gga-miR-12211-3p
